Cell type: Theca cell, Ovary
Species: Mus musculus
Database: CellMarker 2.0
Cell Ontology: CL:0000503
Papers: Generation of offspring-producing 3D ovarian organoids derived from female germline stem cells and their application in toxicological detection. Biomaterials 2021 (PMID 34715637)
Tissue: Ovary
Condition: normal

Marker genes (1):
- Star (steroidogenic acute regulatory protein): experiment (PMID 34715637)
